Organism: Homo sapiens
Source: CellMarker 2.0
Tissue: Pancreatic islet
Condition: Pancreatic Cancer

Marker genes (3):
- KRT19 (keratin 19): experiment (PMID 34918370)
- EPCAM (epithelial cell adhesion molecule): experiment (PMID 34918370)
- KRT7 (keratin 7): experiment (PMID 34918370)

Cell type: Epithelial cell, Pancreatic islet, Pancreatic Cancer
Cell Ontology: CL:0000066
Papers: Deciphering functional tumor states at single-cell resolution. The EMBO journal 2021 (PMID 34918370)
